organ system cancer
Homo sapiens, Harmonizome dataset DISEASES Curated Gene-Disease Association Evidence Scores

A cancer that is classified based on the organ it starts in. (Human Disease Ontology, DOID_0050686)

Set type: disease
Association: gene-disease associations by integrating evidence from manual literature curation
Measurement: association by literature curation

Genes (48):
- RAD50 (RAD50 double strand break repair protein)
- EWSR1 (EWS RNA binding protein 1)
- CALR (calreticulin)
- CHEK2 (checkpoint kinase 2)
- HYCC1 (hyccin PI4KA lipid kinase complex subunit 1)
- SDHA (succinate dehydrogenase complex flavoprotein subunit A)
- TP53 (tumor protein p53)
- BRIP1 (BRCA1 interacting DNA helicase 1)
- HRAS (HRas proto-oncogene, GTPase)
- ERG (ETS transcription factor ERG)
- IDH2 (isocitrate dehydrogenase (NADP(+)) 2)
- BARD1 (BRCA1 associated RING domain 1)
- BRCA2 (BRCA2 DNA repair associated)
- ETV4 (ETS variant transcription factor 4)
- PHOX2B (paired like homeobox 2B)
- BRAF (B-Raf proto-oncogene, serine/threonine kinase)
- JAK2 (Janus kinase 2)
- IDH1 (isocitrate dehydrogenase (NADP(+)) 1)
- SDHC (succinate dehydrogenase complex subunit C)
- AR (androgen receptor)
- CDH1 (cadherin 1)
- NBN (nibrin)
- FEV (FEV transcription factor, ETS family member)
- TBXT (T-box transcription factor T)
- MPL (MPL proto-oncogene, thrombopoietin receptor)
- ERBB2 (erb-b2 receptor tyrosine kinase 2)
- FLI1 (Fli-1 proto-oncogene, ETS transcription factor)
- BRCA1 (BRCA1 DNA repair associated)
- MYCN (MYCN proto-oncogene, bHLH transcription factor)
- RAD51 (RAD51 recombinase)
- DIRAS3 (DIRAS family GTPase 3)
- SDHD (succinate dehydrogenase complex subunit D)
- KIT (KIT proto-oncogene, receptor tyrosine kinase)
- PALB2 (partner and localizer of BRCA2)
- THPO (thrombopoietin)
- TSC1 (TSC complex subunit 1)
- LMO1 (LIM domain only 1)
- FUS (FUS DNA/RNA binding protein)
- ETV1 (ETS variant transcription factor 1)
- PDGFRA (platelet derived growth factor receptor alpha)
- RB1 (RB transcriptional corepressor 1)
- TET2 (tet methylcytosine dioxygenase 2)
- ALK (ALK receptor tyrosine kinase)
- SDHB (succinate dehydrogenase complex iron sulfur subunit B)
- ATM (ATM serine/threonine kinase)
- STK11 (serine/threonine kinase 11)
- FGFR3 (fibroblast growth factor receptor 3)
- KIF1B (kinesin family member 1B)
